complement activation, GZMK pathway
Macaca mulatta, Gene Ontology annotations

Any process involved in the activation of any of the steps of the granzyme K pathway of the complement cascade which allows for the direct killing of microbes and the regulation of other immune processes.

Identifier: GO:0160257
Synonyms: complement activation, granzyme K pathway
Parent terms: is a complement activation; is a innate immune response
Aspect: biological process
Evidence codes: IBA biological aspect of ancestor; IEA electronic annotation

Genes annotated directly (1):
- C8G (complement C8 gamma chain): involved in, IBA; IEA

Genes annotated directly: involved in, IEA (8):
C3, C7, C8A, C8B, C6, C5, GZMK, C9
